Organism: Sus scrofa
Source: Gene Ontology annotations
Aspect: biological process
Evidence codes: IBA biological aspect of ancestor

Genes annotated directly (2):
- MTX3 (metaxin 3): involved in, IBA
- MTX1 (metaxin 1): involved in, IBA

GO term: mitochondrial outer membrane translocase complex assembly
The aggregation, arrangement and bonding together of a set of components to form a mitochondrial outer membrane translocase complex.
Identifier: GO:0070096
Synonyms: mitochondrion outer membrane translocase complex assembly; TOM complex assembly
Parent terms: is a protein-containing complex assembly; part of outer mitochondrial membrane organization
